# targeting

Organism: Homo sapiens
Source: Harmonizome dataset GeneRIF Biological Term Annotations
Set type: biological term
Association: gene-biological term associations from literature-supported statements describing functions of genes
Measurement: association by literature curation

Genes (1686):
MAGEA3, PACS1, TRPS1, NR1H4, SLC8A1, KCNH2, MIR153-2, SOX2, BCL2L11, NFATC1, ENOX2, SHC1, ZEB2, CTNND1, MMP9, RPS6KA1, FDPS, TERT, FOS, MMP2, CXCL8, MIR4782, MPL, DEFA1, PLK2,
EPB41, MET, STAB1, PSIP1, TP63, RBM7, CFTR, EDEM1, AGAP2, DGKA, MIR130A, TIGAR, HSPA1B, CAVIN1, KIT, MIR212, PTGR2, PLIN2, H2AZ1, MIR205, OPRD1, CCND1, CXADR, ALPP, ZBTB17,
PIK3R1, DDR1, MIR218-1, TLR2, GHSR, PJA1, PRKAA1, GNAI2, CD1B, PPP2CA, UMPS, JAG1, TNKS, NBN, MIR520E, NR1I3, RAB14, HDAC6, MIR200C, CLDN18, PIP5K1C, LMTK3, PANK2, SLC36A1, BAD,
MIR202, TBXAS1, RNF123, DAB2, FADD, CDH2, LGALS1, PPP3R1, PIK3R2, BUB1, PRNP, ZIC3, DRD1, ESR2, RRBP1, ROBO4, SHH, HINT1, MUCL1, AKAP12, PAX2, AQP4, IL2, DPYSL2, MDC1,
EID1, SLC18A2, EFNB2, MIR370, SCG3, TEK, CHUK, PRKCD, SLC10A2, NPHS1, RB1, MIR296, MIR133B, NOD2, RAB8A, MYPN, BIRC5, COL17A1, KCNH1, PTGES, SERPINB4, CTBP1, GPIHBP1, NES, PIAS4,
BRCA2, LDLR, BCAR1, ANK3, IBSP, ADCY6, BRAF, BRF1, NGF, DNM1L, SI, MCL1, ZC3HAV1, MIR495, USP10, SLC16A1, MYO5B, EHD1, CEP57, TGFA, ENO2, BMI1, SMARCA5, SRCIN1, OSBPL3,
PTPN22, MIR146A, MCCC1, ALG2, ARHGAP24, ATG5, KEAP1, QKI, REST, IFI27, ITGA6, MYBL2, NET1, NFKBIA, CDKN1A, PSKH1, LYNX1, PDIA3, NFE2L2, TRIM32, ONECUT1, UBE2D2, SLC46A1, MIR92B, CX3CL1,
KAT7, TRIM21, MIR214, IKBKB, H3-3A, ROCK1, MME, MMP3, GOLGA2, UBE2D3, LOX, RPL11, CD14, PTK2, MIR154, PDGFRB, ITCH, ARL4A, ABCB4, NOM1, ITPRID2, FOXJ3, MIR375, CBX1, MUC4,
MIR376B, CTAG1B, HNF1A, CFLAR, TMX1, ZYX, AMER1, MIR320D1, MED12, SRXN1, GJA1, MAP3K11, SNX1, SLC29A4, LIMK1, FYN, SRGN, MIR191, PRDX1, PLSCR3, MIR200B, HLA-B, MIR451A, TIMP3, IFIH1,
ITGB2, USP22, CHRNE, ZFYVE9, PMEL, MIR502, MIR134, MIR141, MIR376A2, NDRG2, HIF1A, AATF, BSG, ANGPT2, SMAD5, SHANK1, ACD, PSMB5, MIR143, MIR29A, VCP, CDH5, PRKCQ, HCK, TRPM2,
TRAF1, MIR504, KDM1A, PIM2, MIR10A, TNFRSF4, ACSL3, PLA2G7, PRKCH, PROM1, MIR27B, PMAIP1, GLUD1, MIR124-2, PDPK1, MIR221, RNF2, MIR130B, PPP1R9B, RNF13, ITGB7, OLFM4, IL21, PER1, ANXA2R,
MIR222, EIF4B, CD1D, LGALS9, POU2F1, GCK, SUMO1, MIR425, MIR26A1, NFATC2, SMAD1, ANO1, CIAPIN1, DSCAM, DTYMK, FASN, MIR335, PITRM1, SLC12A3, RUNX1T1, ATG14, PDIA2, ING1, MIR381, WRAP53,
JARID2, SMN1, AAAS, LIF, ID1, NAGPA, AURKAIP1, LHX4, FN1, RAD51, TAB3, FOXM1, C1QBP, CDKN1B, XBP1, MIR301A, GRIA4, PRODH, HNRNPD, SNX9, MAVS, STEAP1, LMNA, IPO5, SORT1,
LATS1, EPB41L3, CXCL12, MIR148A, RECK, TERF2, SH3RF1, USP2, ERBB3, CCNE1, EYA2, MIR590, MIR204, PIK3CA, S100A9, MIR365A, KISS1, PICK1, NDUFV2, ABCA3, MST1R, STIM1, NAMPT, RHOBTB1, MEN1,
MPV17, MIR145, SDC1, HNRNPK, MIR488, GLIPR1, TLR3, TFRC, HASPIN, HTR4, MITF, TOP1, SET, CKS1B, MIR26B, APC, IL33R, IL11, BACE1, MIR429, PI4KA, MAP2K3, CPD, FGR, ZC3H14,
CR2, MYB, SLC9A1, ELAVL1, MIR320A, DDIT4, ARID3A, FOXO3, REPS1, FRMPD2, RACK1, PAK1, EXOC2, MIR18B, EGR1, SMAD4, NUAK1, CMTM2, NODAL, NCOR1, XPO1, PIN1, MIRLET7A1, CHODL, SRSF1,
MMS19, CBL, SSX1, RABAC1, MMP16, STX1A, SLC9A7, RNF126, MAP3K7, SENP3, CUL4A, HTATIP2, KIF5B, MIR613, AURKA, MIR566, PRMT5, CYTH3, KLF5, TSC2, IL16, FGL2, IL22, SLC4A4, GPC3,
MIR193A, SLC12A1, FOLH1, MZB1, MIR33B, SLC11A2, LAX1, APP, GRM3, EPCAM, ARRB1, SNAI1, RAF1, ETS1, FAF1, CIDEA, CCR6, CAMK2G, DEFA5, ZNF148, ROR1, BRD7, CD9, DEFB4A, MIR520B,
CD63, MIR525, EZH2, RCHY1, NPNT, BCL6, UBC, UGGT1, AKT3, PDE4D, RUSC2, ABCC2, FFAR1, MIR1271, NTRK2, MIR24-2, CASP8AP2, KCNJ2, ACKR3, TLR4, FGF2, KRAS, HSPA5, TP53, MIR650,
HDLBP, DLL1, MIR490, SLIT2, MMS22L, BPIFB1, RHOA, RAPH1, OBSCN, IGFBP3, MYADM, TSPY1, SFN, LYN, ANKRD13A, MIR1291, STAT6, FASLG, TJP1, CD44, HDAC2, RUNX1, BDP1, PRIMA1, MIR149,
FGFR4, BTRC, NEO1, PRKCB, PLEKHF1, PFKFB3, ZDHHC11, ABCB1, HGS, SRSF2, PDCD6IP, LEF1, BIRC7, FLNB, CD47, C1GALT1, EIF4ENIF1, NUMB, DNER, BRCA1, PXDN, ERBB2, ASB3, CD36, NMNAT2,
MIR452, LCK, CHFR, MIR15B, TERF1, ITGA2, HOXA1, NPAT, CDK9, CASP1, AKAP13, RPS6KA3, JAK1, CENPA, RBBP8, AR, KLF6, KAT6A, RETN, SLC6A15, CHL1, NPHP1, MIR24-1, AQP2, MTARC1,
SUN2, DPF2, CLDN5, SULT2B1, SLC3A2, PRDX5, CDK6, PEX26, TMSB4X, AQP3, MIR125B2, BCL2, KCNK5, BIK, MIR7-3, MAPK8IP1, CHMP3, DISC1, TRIM11, TIAM1, MFSD8, MIR23B, TCF3, DKK3, SLC22A2,
PTK2B, P2RY12, CORO7, TAP2, ACTN1, EDN1, LAMTOR5, SIAH2, ERGIC3, CDH3, GRB7, SLC5A2, TPX2, NOSIP, SKP1, CSF1R, RER1, MIR374A, KLHL22, CD82, CDYL, SGTA, ENO1, MIR193B, BAIAP2,
RAP1B, PDGFD, MIR199B, FEN1, BMP4, IGF1R, DRD2, PTP4A3, RUNX3, TET1, ARHGAP5, ARL5A, SPHK1, MALT1, LRIG3, MIR331, CUL1, ACVRL1, PUM2, MCM3AP, LPP, UCK1, CYP1B1, CD207, CADM1,
PXN, FBLN5, GSTK1, IFNB1, PTPA, CACNA1C, ECE1, CD164, PAK4, MC2R, AGL, HES1, PTHLH, MIR501, MIR1207, SLC17A5, MIR7-2, IQGAP1, IKBKG, IFNA1, CENPE, ATP5MC1, BID, PDCD4, BIRC3,
IRAK4, GHRHR, LGR5, MIR655, MPP1, FZD8, GDF2, IRAK1, TSC1, PRKDC, MIR510, TNFRSF10B, STAT3, MIR211, EPHA5, RPL5, H2AC18, ARHGDIA, GCC1, FGFR3, IRF3, PHB1, BBC3, VPS4A, NRP1,
GGA3, CTNNBL1, RPS2, TINF2, MIR27A, MIR639, CLDN1, EGF, TNFAIP3, CALN1, BDNF, MIR498, IL4, RHOU, ZDHHC9, MAPK3, GSN, CD1A, MTOR, PPP1R3D, PPARG, MIR20B, RTKN, MAPK9, SLAMF7,
TPR, PGR, SELL, LEPR, NR1H3, SPAG9, MTDH, NPC2, TARDBP, NR1I2, AKAP5, TAB2, MIR29B1, IL13RA1, TP73, MIR153-1, TRAK1, NASP, CCL2, ITGB3, DNAJC5B, DICER1, ITGB1, MIR581, MIR494,
HLA-DRB1, AQP5, NCAM1, PRKCE, AGXT, BAK1, SLC22A5, CD1C, CD4, GATA4, ETV6, CNGB1, FGFR2, RNF8, ZC3H12A, CD19, MIR345, NAA10, NUDT1, IKBKE, L1CAM, ITGAV, SOCS1, NCAPD2, WNT1,
GAB1, MIR15A, PTK6, HSP90AA1, CD151, HAPLN1, MIR637, MAGI2, CUL4B, RAD52, KLF4, CUL3, CLEC4A, IL2RG, MSH5, MIR383, LPAR2, MGAT1, RARRES2, IL5, BAX, SMN2, CDK2, MIR421, BST2,
LRPPRC, ATG4D, CD34, GNPTAB, MIR376A1, RAP1GAP, MIR98, GNPTG, POSTN, MYD88, PIM3, RIPK2, MIR5787, CCR5, SLC19A3, MMP14, EMP2, LMO4, SSTR2, TNFSF11, MAPK14, LTBP3, CLEC14A, CD200R1, ESRRA,
TLR1, CNR2, CD274, IGF1, INPP5D, DSG2, MIR31, MIR124-3, BUB3, CX3CR1, LGR4, ATN1, LILRB4, TAP1, CDK5R1, CST7, WRN, CSF2, LAMC1, ERCC1, TWIST1, RHOQ, PIAS1, AKT1, TRIM63,
MIR210, MDK, SIRT6, LATS2, SIRT1, GOLIM4, AHR, KLK3, SASS6, MIR183, DHX36, DSP, STAB2, CCK, ATP6V0A4, PARP1, CRK, PSMB8, UBQLN4, INSR, TMBIM6, TICAM1, MIR657, VANGL2, EPHA2,
IL15, FOXA2, MAP2K4, EGFR, ABCB5, ECT2, CDKN1C, E2F1, MIR7-1, GJB6, THBS2, P2RY2, RELA, ADA, ROS1, PDE1A, SHOC2, MIR888, RET, RIGI, FAS, NFKB1, GLP1R, SOX5, TXNIP,
DYNLT1, HMOX1, BCR, FSCN1, LTBP2, SLC29A1, APOBEC3A, PDGFRA, CNP, FAAP24, PDGFC, CD46, GALNT7, TNKS2, RHBG, LPAR3, SQSTM1, PLAAT4, KRT18, RNF139, HSD11B1, MIR195, AMFR, KIF20A, CRP,
USP5, CTSB, GCC2, STMN1, MIR29C, WWP1, DMD, IGFBP2, SMAD3, NUCLEOLIN, RAB11FIP3, CABP7, ADRB1, FURIN, HSPB8, ICAM1, ARF1, GLUD2, PPP1R8, COL4A2, EIF3F, RNF19A, MIR140, ADAM19, NOTCH1,
POLK, BECN1, CENPU, ACTG1, ABL1, MIR182, GABRA2, FOXP3, GSTM1, SIVA1, RNF115, PRDM1, HDAC3, HSPA8, AMOT, MIR122, STMN3, VCAM1, DNAJC14, NFX1, AICDA, MIR328, UBE2B, TTK, MIR30D,
DEFB103B, PRDX4, PFN1, CHI3L1, MCCC2, RBCK1, SESN1, MIR874, SACK1H, ELN, DNMT3A, MIR96, CXXC5, CCN2, RNF168, CORIN, MIRLET7D, STC1, MIR181B1, MAPK8, NDRG3, AGTR1, TRIM27, MIR362, MIR16-1,
MKI67, MAP2K1, DCBLD2, LMTK2, CXCR6, CD8A, MIR638, PPP2R5D, TNFRSF8, POGLUT1, INS, EPHA1, TXNRD1, SCAMP2, CASP8, MIR99A, TPT1, IPMK, CDK1, UQCC1, YBX1, STING1, CSNK2A1, PIK3CG, ASGR1,
SAT1, SMURF2, MAD1L1, WNT5A, CDCP1, TRIM5, ARL1, ARFRP1, COL4A1, APPL2, HLA-A, PRKAR2A, GRPR, IL17A, MIR139, MIR206, MAML1, PDLIM3, TOMM70, CPE, RND1, AUP1, MIR1236, MIR545, MRAP,
MIR197, HMGB1, SPN, AFP, NRF1, TGM2, CDH13, IL10, SMURF1, MIR194-1, MIR503, MIR615, HBEGF, CD81, NRBP1, PEX13, SCP2, MFN1, MAPK7, ATM, ZHX1, PARP2, VAV2, TFAM, NOTCH3,
PTPN6, ZNF395, IL7R, FLT1, ANXA2, RAB7A, BCL2A1, FBXW2, OCRL, MIR1-1, APOE, F3, RAB11FIP1, WASF2, TSPO, CALCRL, IKZF1, TRIM8, LDHB, ATRX, CNST, PDHX, MAGED1, PARP14, HDAC1,
RGMA, SLC2A4, INPPL1, FUT4, PRP4K, ADAM17, MIR512-1, TRAF3, LRRC4, BACH1, FH, CLDN2, OCLN, MMP7, NOS3, CEACAM6, CERK, SLC9A5, CHD4, MPRIP, MAGEC1, GABARAPL1, ILK, PCSK9, ERCC4,
SLC13A2, HLA-G, TOLLIP, LORICRIN, MIR338, HSPA1A, RND3, IL6, MIR625, MYCN, DIAPH1, BTLA, BCHE, STAT1, CYP2E1, JUP, IL18, ARRB2, MIR218-2, FGF1, MIR200A, MIR92A1, ATP2B2, GOLPH3, CDC20,
MIR199A1, FLG, CYP2D6, E2F3, MIR30B, MIR34A, CHEK2, HMGA2, MIR101-1, BIRC2, CREB3L2, FLNA, PPOX, MIR517A, ABCD1, MIR106A, RPL39, MIR137, SLC23A2, IL1B, MIR20A, GON4L, KDR, MYH9, KMT5A,
CDK5, XIAP, FOXO1, E2F2, VAV1, CA9, NR4A3, ATF4, DAG1, MIR302B, CD209, LILRB1, CXCR4, LMNB1, OGT, PPP6C, BCL2L1, ECSIT, MIR22, NEDD9, EPAS1, ABCG2, MIR184, SPRY1, NANOG,
RASEF, KMT2A, CREB1, MMP11, MIR409, SULF1, NUP155, FBXW7, CNTF, NDUFAF1, MIR148B, MIR181A1, GPBAR1, ING4, FECH, RBX1, PSEN1, PTPN9, HDGF, GFER, RELB, CYP24A1, UBE2I, CASP2, KAT2B,
PTPN11, MIR18A, GSTA1, MIR17, MIR107, PTGS2, DNMT1, TNFSF13B, STARD13, MDM2, GNRH1, AP1M2, MIER1, CALCOCO2, ATP7B, MBD2, TIMP2, EIF4H, MIR199A2, PLEC, MIR136, MIR486-1, NMNAT3, ARL2, APLNR,
PTENP1, FLT3, CNR1, MIR146B, RAB22A, MIR630, ROCK2, POLH, RIPK3, RIPK1, HGF, DRD5, MIR203A, COX5A, MACF1, LHX1, KCNA3, M6PR, MAP3K2, APOH, PAEP, SGK3, PIM1, SLC23A1, GZMM,
HSPG2, SLC39A6, MIR219A1, HPSE, MIR551A, ITGA4, HTT, MUC1, KCNE1, CEP20, SOD2, MIF, TLR9, APOA1, ATP2C1, RNF41, IL13, SALL4, MIR423, FASTK, CLEC7A, SRCAP, STUB1, IRS1, MIR497,
IL22RA1, PLAUR, MIR302A, NR4A1, PKD2, CTH, COMT, KCNQ1, NOB1, SPARC, MIR185, RAB38, SLC19A2, ID2, VIM, LRRK2, OPA1, CDH17, CDCA5, FBXO22, MIR224, LSP1, BARD1, PABPN1, REV1,
TTN, ELANE, BMP7, PARVB, RMDN3, TOP2A, CDH1, CTTN, POU5F1, GLI1, MYO6, AURKB, RAC1, TBX5, PRKACA, GCM1, CD28, NIN, KCNQ3, POLR1H, YAP1, MIR142, STAT5A, FCER1A, MIR548D1,
CCND2, RCC2, MIR371A, EIF5, TUBG1, SOCS3, TGFB1, CSK, PCNA, SMARCA4, MS4A1, CDC37, FCAR, RNF216, SLC5A6, RNF125, CLN3, MSL3, UCP2, RGS16, CLIC1, SNRNP70, MMP13, PAPPA, PREX2,
CAV2, AOC3, SRC, NRG1, PLK1, NRAS, NKD2, CFH, JAK2, CSPG4, HIPK2, PPP1R10, GDAP1, ARHGAP45, SLC5A5, CACNA1D, MIR125A, SIX1, APOO, EGR2, ESR1, LRP1, TBK1, CREBBP, MIR1303,
MAPRE1, FOXC1, PRKCA, TRPC3, MIR106B, ICOS, VANGL1, GGA2, TP53INP1, APOB, DDR2, MIR519A1, MAPK1, SNX3, TLR6, ZW10, RPS19, NEDD1, CDX2, SLC5A1, TIMP4, VDAC2, UHRF1, SYTL4, ITGB6,
MARK2, EHD2, VAV3, PIK3CD, HSPA9, PTCH1, EXOC7, P4HA1, FIS1, CAPN1, NAF1, GBP1, PEX5, TP53BP1, HMGA1, NEDD4, NMNAT1, PML, IL6R, NCOA3, PPP1R12A, ALDH1A1, DLG1, MYC, NR2C2,
BMPR2, CEBPA, SPAG5, APBB1, MIR29B2, ZDHHC3, LTBP4, SLC28A1, PLAU, NEK6, MIR21, MIR133A1, VHL, IL3, HOXD10, NCAPD3, JUN, EIF4E, DNAJC5, PAK2, PSPC1, CCNB1, MIR942, SCARB1, MIR1915,
EPM2A, RIC1, ELAC2, AIP, MIR424, USP14, EHD4, GSK3B, ALCAM, ZDHHC1, MAPT, EBF1, SLC2A1, MIR138-1, G6PC2, SPRY2, PF4, SRR, PTEN, GIPC1, PTPN1, NHLRC1, SLC22A6, MIR124-1, SMYD3,
CD5, MIR449A, MIR26A2, MIR125B1, SS18, MIR499A, P2RX7, CD40, TRPC1, MAP3K10, HLA-C, SMAD7, SPI1, PTPN12, PITPNM1, NF1, IL2RA, ICAM3, TBXA2R, MIR223, LY75, ERCC6L, TRAK2, LDB1, PEX7,
WDR5, ABCC1, IFNG, HRK, SEMA3A, PIGR, SERPINE1, SMPD1, EDNRA, PPP6R1, CHRNA7, IL24, WNK4, NPM1, RAB5A, FMR1, MIR126, SNCA, RARA, CAB39, NCDN, HSPB1, GALNT2, MIR2861, H2AX,
EHD3, CXCL2, DOK1, ABCB6, CDH4, RHOJ, MIR378A, OTUD7B, ALOX15, KIF22, MIR520G, HK2, SATB1, PUM1, CDC42, MIR1266, MAP2K2, CHEK1, CTNNBIP1, MIR181D, APPL1, DAXX, CASK, WIF1, SMAD2,
WT1, SIRT3, IL17RD, MIR23A, RAB21, MUC16, RHOC, MIR181A2, BCL2L2, MIR548D2, ACSL4, KIF2A, UIMC1, MIR128-1, MIR300, ACTN4, TNFSF10, ARL13B, APAF1, UBR1, PPL, ZEB1, TRIM38, GGA1, OCA2,
TMX2, PTPRC, SPP1, HAS2, FGFR1, ST6GAL1, NR3C1, CTSG, RNF5, SYVN1, ABCB10, HNF4A, TGFBR1, MIRLET7I, DLG4, MIR363, HJURP, CNTRL, TWIST2, MIR487B, MIR10B, BUB1B, MFN2, NSD2, STK11,
YWHAQ, DTL, PINK1, SNAI2, TGFBR2, FOSL1, DIXDC1, AGO2, ALK, PDK4, TARBP2, PDCD1, CIP2A, ITGA2B, RHEB, CTLA4, MIR25, APOBEC3G, MIR342, SRP14, ERG, WEE1, ERO1A, BAG3, FBXW8,
CTNNB1, PPARA, RPS6KB1, TRAF6, CASP3, GPC4, RARB, ARHGAP35, ARF6, KAT8, CDC34, AQP10, RPS14, UBQLN1, PPP2R2A, SP1, COPS5, MYO1A, FOXD1, SOX4, MIR152, ABCA1, EP300, CREB3L1, AKT2,
PHB2, PDE4B, MIR633, MTCH1, HMBOX1, COX5B, IGF2, ANGPT1, VEGFA, MIR155, KRIT1, TNF, MIR34C, RNF43, NUP98, FXN, MIR150, PEX19, HRAS, SGO1, CLOCK, ASB2, BAG1, PPARGC1A, VDR,
MIR100, DIABLO, PTPRT, LACRT, HSP90AA2P, MIR373, CLCN4, FMNL2, BMAL1, LUZP4, CAV1
